autosomal recessive intellectual developmental disorder 74
Mus musculus, Rat Genome Database disease ontology annotations

An autosomal recessive intellectual developmental disorder that is characterized by intellectual impairment, macrocephaly, and dysmorphic features and that has material basis in homozygous mutation in the APC2 gene on chromosome 19p13.3 Epilepsy with eyelid myoclonus has also been reported.

Identifier: DOID:0081218
Synonyms: MRT74; SOTOS3; Sotos syndrome 3
Parent terms: is a autosomal recessive intellectual developmental disorder
Evidence codes: IMP mutant phenotype; ISO sequence orthology

Genes annotated directly (2):
- Anapc2 (anaphase promoting complex subunit 2): IMP PMID:25753423
- Apc2 (APC regulator of WNT signaling pathway 2): ISO from OMIM; ISO from ClinVar PMID:25189415
